Organism: Homo sapiens
Source: miEAA, NPInter mature

microRNAs (161):
hsa-miR-101-3p, hsa-miR-1178-3p, hsa-miR-1179, hsa-miR-1244, hsa-miR-1252-5p, hsa-miR-1256, hsa-miR-125b-2-3p, hsa-miR-1264, hsa-miR-1273c, hsa-miR-1283, hsa-miR-1284, hsa-miR-1285-3p, hsa-miR-129-2-3p, hsa-miR-1301-3p, hsa-miR-1305, hsa-miR-130a-3p, hsa-miR-130b-3p, hsa-miR-1321, hsa-miR-137-3p, hsa-miR-140-3p, hsa-miR-142-3p, hsa-miR-144-3p, hsa-miR-146a-3p, hsa-miR-146b-3p, hsa-miR-154-3p,
hsa-miR-15a-3p, hsa-miR-15b-3p, hsa-miR-16-1-3p, hsa-miR-181a-3p, hsa-miR-181b-5p, hsa-miR-181c-3p, hsa-miR-181d-5p, hsa-miR-182-3p, hsa-miR-183-3p, hsa-miR-186-3p, hsa-miR-191-3p, hsa-miR-1911-3p, hsa-miR-195-3p, hsa-miR-196a-3p, hsa-miR-196b-3p, hsa-miR-197-3p, hsa-miR-199a-3p, hsa-miR-199b-3p, hsa-miR-200b-3p, hsa-miR-200c-3p, hsa-miR-2052, hsa-miR-2054, hsa-miR-20a-3p, hsa-miR-2113, hsa-miR-2116-3p,
hsa-miR-217-5p, hsa-miR-221-3p, hsa-miR-222-3p, hsa-miR-224-3p, hsa-miR-23a-3p, hsa-miR-23b-3p, hsa-miR-25-3p, hsa-miR-26a-1-3p, hsa-miR-26a-2-3p, hsa-miR-27b-3p, hsa-miR-300, hsa-miR-302a-3p, hsa-miR-3065-3p, hsa-miR-30a-3p, hsa-miR-30b-3p, hsa-miR-30c-1-3p, hsa-miR-30d-3p, hsa-miR-30e-3p, hsa-miR-3128, hsa-miR-3129-5p, hsa-miR-3130-3p, hsa-miR-3133, hsa-miR-3135a, hsa-miR-3148, hsa-miR-3156-5p,
hsa-miR-3163, hsa-miR-32-3p, hsa-miR-320a-3p, hsa-miR-320b, hsa-miR-320c, hsa-miR-320d, hsa-miR-323a-3p, hsa-miR-330-3p, hsa-miR-331-3p, hsa-miR-335-3p, hsa-miR-337-3p, hsa-miR-33a-3p, hsa-miR-33b-3p, hsa-miR-34c-3p, hsa-miR-363-3p, hsa-miR-367-3p, hsa-miR-369-3p, hsa-miR-371a-3p, hsa-miR-373-3p, hsa-miR-374a-3p, hsa-miR-374b-3p, hsa-miR-376a-5p, hsa-miR-380-3p, hsa-miR-381-3p, hsa-miR-412-3p,
hsa-miR-424-3p, hsa-miR-4261, hsa-miR-4262, hsa-miR-4268, hsa-miR-4275, hsa-miR-4289, hsa-miR-429, hsa-miR-4291, hsa-miR-431-3p, hsa-miR-485-3p, hsa-miR-487a-3p, hsa-miR-488-3p, hsa-miR-494-3p, hsa-miR-497-3p, hsa-miR-503-5p, hsa-miR-509-3-5p, hsa-miR-509-3p, hsa-miR-513b-5p, hsa-miR-542-3p, hsa-miR-544a, hsa-miR-545-3p, hsa-miR-548b-3p, hsa-miR-548c-3p, hsa-miR-548d-3p, hsa-miR-548g-3p,
hsa-miR-548p, hsa-miR-548u, hsa-miR-548x-3p, hsa-miR-562, hsa-miR-570-3p, hsa-miR-581, hsa-miR-582-3p, hsa-miR-586, hsa-miR-590-3p, hsa-miR-592, hsa-miR-599, hsa-miR-610, hsa-miR-612, hsa-miR-616-3p, hsa-miR-619-3p, hsa-miR-629-3p, hsa-miR-630, hsa-miR-633, hsa-miR-641, hsa-miR-646, hsa-miR-655-3p, hsa-miR-660-5p, hsa-miR-664a-3p, hsa-miR-665, hsa-miR-708-3p,
hsa-miR-758-3p, hsa-miR-873-5p, hsa-miR-877-3p, hsa-miR-885-3p, hsa-miR-888-3p, hsa-miR-9-3p, hsa-miR-92a-1-5p, hsa-miR-92b-3p, hsa-miR-936, hsa-miR-96-3p, hsa-miR-98-5p

microRNA set: CPE
